# regulation of cellular response to testosterone stimulus

Organism: Danio rerio
Source: Gene Ontology annotations
Aspect: biological process
Evidence codes: ISS sequence or structural similarity

Any process that modulates the frequency, rate or extent of cellular response to testosterone stimulus.

Genes annotated directly (1):
- slc39a9 (solute carrier family 39 member 9): involved in, ISS

Identifier: GO:2000654
Parent terms: is a regulation of response to stimulus; is a regulation of cellular process
Regulates: regulates cellular response to testosterone stimulus
